myosin VI light chain binding
Gallus gallus, Gene Ontology annotations

Binding to a light chain of a myosin VI complex.

Identifier: GO:0070856
Parent terms: is a myosin light chain binding; is a myosin VI binding
Aspect: molecular function
Evidence codes: IEA electronic annotation

Genes annotated directly (1):
- IQGAP3 (IQ motif containing GTPase activating protein 3): enables, IEA
